Cinolazepam
Homo sapiens, Harmonizome dataset HMDB Metabolites of Enzymes

A 1,4-benzodiazepinone compound having a 2-cyanoethyl substituent at the 1-position, a hydroxy substituent at the 3-position, a 2-fluorophenyl group at the 5-position and a chloro substituent at the 7-position, it has general properties similar to those of diazepam and has been used for the short-term management of sleep disorders. (Chemical Entities of Biological Interest Ontology, CHEBI_59514)

Link: http://www.hmdb.ca/metabolites/HMDB15533
Set type: metabolite
Association: protein-metabolite associations by manual literature curation
Measurement: association by literature curation

Genes (16):
GABRA1, GABRA2, GABRA3, GABRA5, GABRB1, GABRB2, GABRB3, GABRD, GABRE, GABRG1, GABRG2, GABRG3, GABRP, GABRR1, GABRR2, GABRR3
